Organism: Rattus norvegicus
Source: Alliance of Genome Resources disease annotations
Evidence codes: IEA electronic annotation

Associated genes (17):
- Agt (angiotensinogen): implicated via orthology, IEA based on AGT (Hsa)
- Bmp2 (bone morphogenetic protein 2): implicated via orthology, IEA based on BMP2 (Hsa)
- Bmp4 (bone morphogenetic protein 4): implicated via orthology, IEA based on BMP4 (Hsa)
- Col1a1 (collagen type I alpha 1 chain): implicated via orthology, IEA based on COL1A1 (Hsa)
- Foxl1 (forkhead box L1): implicated via orthology, IEA based on foxl1 (Dre)
- H2-m10.6l (histocompatibility 2, M region locus 10.6 like): implicated via orthology, IEA based on HLA-B (Hsa)
- RT1-A1 (RT1 class Ia, locus A1): implicated via orthology, IEA based on HLA-B (Hsa)
- RT1-A2 (RT1 class Ia, locus A2): implicated via orthology, IEA based on HLA-B (Hsa)
- RT1-CE1 (RT1 class I, locus1): implicated via orthology, IEA based on HLA-B (Hsa)
- RT1-CE11 (RT1 class I, locus CE11): implicated via orthology, IEA based on HLA-B (Hsa)
- RT1-CE14 (RT1 class I, locus CE14): implicated via orthology, IEA based on HLA-B (Hsa)
- RT1-CE16 (RT1 class I, locus CE16): implicated via orthology, IEA based on HLA-B (Hsa)
- RT1-CE2 (RT1 class I, locus CE2): implicated via orthology, IEA based on HLA-B (Hsa)
- RT1-M10-ps4 (RT1 class I, locus M10, pseudogene 4): implicated via orthology, IEA based on HLA-B (Hsa)
- RT1-M2 (RT1 class Ib, locus M2): implicated via orthology, IEA based on HLA-B (Hsa)
- RT1-S3 (RT1 class Ib, locus S3): implicated via orthology, IEA based on HLA-B (Hsa)
- Vdr (vitamin D receptor): implicated via orthology, IEA based on VDR (Hsa)

Disease: otosclerosis
An otitis interna characterized by isolated endochondral bone sclerosis of the labyrinthine capsule.
Identifier: DOID:12185
Synonyms: otoscleroses; otospongioses; otospongiosis; OTS
Parent terms: is a autosomal dominant disease; is a inner ear disease
Child terms with annotated genes: otosclerosis 11 (1)
